# NKX2-2 (NK2 homeobox 2)

Organism: Homo sapiens
Source: ChEA3 tissue library, lung
Content: genes co-expressed with the factor in samples of this tissue

Co-expressed genes (300):
SOX1, NEUROG3, ISL1, KRTAP5-3, GRP, SPHKAP, GSTM3P1, NOL4, UBTFL3, TCEAL2, ELAVL4, TAGLN3, ASCL1, STMN1, GPR6, TCEAL5, ST18, SH3GL2, HMGN2, CLVS2, PSIP1, KCNH8, ASXL3, DUSP26, SEC11C,
HES6, PRDM12, ENO2, KCNMB2, INSM1, TMEM179, DDC, PROX1, CBFA2T2, BARX1, KLHL14, BTBD17, TTBK1, DCX, MAPT, GRIP1, ST8SIA3, ACTL6B, MBNL3, HOXD10, DLX1, LINC03052, SEPTIN3, CDKN2C, SEZ6L,
SYT1, STXBP5L, CAMK2N2, TMEM151B, CBLN1, PPFIA4, RNF182, AMPH, ELAVL3, DNAJC6, SCGN, FABP7, PLEKHG4B, SYT4, CDK5R1, KCNH3, STMN3, ADCY1, CRMP1, AC079395.1, BEX1, PRR36, ILDR2, DTX1, RP3-422G23.4,
SLIT1, SYP, PIANP, VWA5B2, KCNH5, UNC79, RIT2, UBE2QL1, RIMBP2, MAST1, SCG3, RASSF6, TRIM9, KCNK16, KIF5A, ADAM22, PPM1E, HGFAC, TUBA1A, INA, GCK, TMEM121B, PEX5L, RGS8, SOWAHA,
RIMS3, CCDC177, PDX1, RHBDL3, ST8SIA5, BRSK1, LONRF2, RBFOX1, MAGEC1, KIF19, DGKB, CT47A1, SNAP91, RP11-440D17.2, MYO3A, DLL1, SLC36A4, SULT4A1, DLL3, FAM163B, NKAIN2, CDH22, CHD5, ADD2, C2CD4C,
LRFN5, GDAP1, HMGB2, ADCYAP1, GHRH, AC016717.1, ARHGAP33, SMAD9, CELSR3, DPYSL5, GDAP1L1, KCNC1, MEST, PKIB, RP11-497H16.8, GRIA2, TMEM74, CCDC92B, MAPK4, EMX1, VN1R11P, ILF3, AC009336.19, SYN1, RRAGC,
SYN2, GTF2IP4, NDUFS5, BEND5, RAD21, TRIM36, ADGRL1, CDK5R2, AKAIN1, TUBB2B, UNC13A, TP73, KCNB2, FOXG1, FGF17, TMEM207, VCX2, MAGEL2, TMSB15A, USP41P, BRSK2, SLC35D3, TSPEAR, AVPR1B, GDI1,
DBH, SNAP25, ZMAT4, LHX2, NONO, BEST3, RP11-385J1.3, KIF5C, CKAP2, FOXN4, BSN, MARCHF11, MARCKSL1, RET, HCN3, TUBA1B, PSD, ATCAY, HOXD9, ZIC3, KANK4, POU3F2, SRRM3, GPRIN1, SRSF10,
SCAMP5, UGT2A2, CA8, NELL1, GSE1, USP1, COL22A1, KCNA1, GRIK3, MTCL3, SV2B, MAPK8IP2, ATP2B3, AKIRIN1, ZNF711, ELAVL2, VENTXP5, NCAM1, GRM2, BHLHE22, MYEF2, CELF3, RAB9B, PODXL2, TOPBP1,
KCNH2, ABLIM2, ABCC8, LINGO2, NASP, PTMS, RP11-404J24.1, CCNE2, KRT71, UNC5A, MTMR7, RAB3IP, PHF10, SPMAP2, EXTL3, B4GALNT4, ZMYM2, FAM131B, RTL5, MAP6D1, FZD3, CNIH2, CAMK2B, PCP4, CCDC178,
SMC1A, CATSPERQ, IPO9, SUGP2, LIN7A, ENHO, SATL1, KIF1A, HDAC2, FGF21, NLGN4X, PKD2L1, CHRM4, RUMY2, ASPDH, MAPK8IP1, RP3-403A15.5, DLGAP3, NRN1, ZIC2, CTNNA2, PGAP1, PARP1, PNMA2, RIMS4,
SPATA46, GNG4, BMP8B, CBX2, CHGA, RAB39A, RPRD1A, TMOD2, INPPL1, SNCAIP, SNAI1P1, TRIT1, SCN8A, NYAP2, MEX3A, HOOK1, GAL3ST3, FNDC5, CCNA1, DIRAS1, NUF2, HRH3, CHD7, HEPACAM2, RIPPLY2
